Transcription factor: FOSL2 (FOS like 2, AP-1 transcription factor subunit)
Species: Homo sapiens
Database: TransmiR v3, ChIP-seq

Level 1: binding at a predicted promoter (446):
hsa-let-7a-1, hsa-let-7c, hsa-let-7d, hsa-let-7f-1, hsa-mir-10392, hsa-mir-10394, hsa-mir-10396a, hsa-mir-10396b, hsa-mir-10397, hsa-mir-10401, hsa-mir-10524, hsa-mir-10525, hsa-mir-10526, hsa-mir-106b, hsa-mir-107, hsa-mir-10a, hsa-mir-11401, hsa-mir-1184-1, hsa-mir-1185-1, hsa-mir-1185-2, hsa-mir-1193, hsa-mir-1197, hsa-mir-1200, hsa-mir-1205, hsa-mir-1206,
hsa-mir-1207, hsa-mir-1208, hsa-mir-12115, hsa-mir-12116, hsa-mir-12118, hsa-mir-12119, hsa-mir-12122, hsa-mir-12128, hsa-mir-12133, hsa-mir-12136, hsa-mir-1225, hsa-mir-1226, hsa-mir-1228, hsa-mir-122b, hsa-mir-1231, hsa-mir-1234, hsa-mir-124-3, hsa-mir-1245a, hsa-mir-1245b, hsa-mir-125b-1, hsa-mir-125b-2, hsa-mir-1260b, hsa-mir-1269b, hsa-mir-128-1, hsa-mir-1289-1,
hsa-mir-129-2, hsa-mir-1293, hsa-mir-1296, hsa-mir-1301, hsa-mir-1302-10, hsa-mir-1302-3, hsa-mir-1302-5, hsa-mir-1302-7, hsa-mir-1305, hsa-mir-132, hsa-mir-139, hsa-mir-140, hsa-mir-141, hsa-mir-142, hsa-mir-143, hsa-mir-145, hsa-mir-146a, hsa-mir-146b, hsa-mir-149, hsa-mir-151a, hsa-mir-153-1, hsa-mir-153-2, hsa-mir-1537, hsa-mir-1538, hsa-mir-154,
hsa-mir-15a, hsa-mir-16-1, hsa-mir-17, hsa-mir-181a-2, hsa-mir-181b-2, hsa-mir-181c, hsa-mir-181d, hsa-mir-18a, hsa-mir-1908, hsa-mir-190a, hsa-mir-19a, hsa-mir-19b-1, hsa-mir-200c, hsa-mir-20a, hsa-mir-211, hsa-mir-2117, hsa-mir-212, hsa-mir-219a-1, hsa-mir-221, hsa-mir-222, hsa-mir-2392, hsa-mir-23a, hsa-mir-23b, hsa-mir-24-1, hsa-mir-24-2,
hsa-mir-25, hsa-mir-27a, hsa-mir-27b, hsa-mir-28, hsa-mir-296, hsa-mir-298, hsa-mir-299, hsa-mir-29b-2, hsa-mir-29c, hsa-mir-3059, hsa-mir-3065, hsa-mir-30a, hsa-mir-30c-2, hsa-mir-3119-2, hsa-mir-3122, hsa-mir-3124, hsa-mir-3125, hsa-mir-3126, hsa-mir-3132, hsa-mir-3142, hsa-mir-3148, hsa-mir-3150b, hsa-mir-3155a, hsa-mir-3156-3, hsa-mir-3158-1,
hsa-mir-3159, hsa-mir-3166, hsa-mir-3174, hsa-mir-3176, hsa-mir-3178, hsa-mir-3180-5, hsa-mir-3183, hsa-mir-3184, hsa-mir-3188, hsa-mir-3190, hsa-mir-3191, hsa-mir-3193, hsa-mir-3194, hsa-mir-3196, hsa-mir-3197, hsa-mir-3200, hsa-mir-3202-1, hsa-mir-320b-2, hsa-mir-323a, hsa-mir-328, hsa-mir-329-1, hsa-mir-329-2, hsa-mir-330, hsa-mir-331, hsa-mir-335,
hsa-mir-337, hsa-mir-339, hsa-mir-33b, hsa-mir-342, hsa-mir-3605, hsa-mir-3606, hsa-mir-3613, hsa-mir-3614, hsa-mir-3646, hsa-mir-3648-1, hsa-mir-3648-2, hsa-mir-3649, hsa-mir-3652, hsa-mir-3657, hsa-mir-3660, hsa-mir-3661, hsa-mir-3675, hsa-mir-3679, hsa-mir-3680-2, hsa-mir-3685, hsa-mir-3688-2, hsa-mir-3690-1, hsa-mir-3691, hsa-mir-371a, hsa-mir-371b,
hsa-mir-372, hsa-mir-373, hsa-mir-377, hsa-mir-378h, hsa-mir-379, hsa-mir-380, hsa-mir-381, hsa-mir-3914-1, hsa-mir-3919, hsa-mir-3921, hsa-mir-3922, hsa-mir-3926-2, hsa-mir-3927, hsa-mir-3929, hsa-mir-3934, hsa-mir-411, hsa-mir-422a, hsa-mir-4256, hsa-mir-4260, hsa-mir-4261, hsa-mir-4276, hsa-mir-4280, hsa-mir-4284, hsa-mir-4287, hsa-mir-4289,
hsa-mir-4290, hsa-mir-4298, hsa-mir-4309, hsa-mir-4310, hsa-mir-4324, hsa-mir-4326, hsa-mir-4329, hsa-mir-4420, hsa-mir-4425, hsa-mir-4433a, hsa-mir-4437, hsa-mir-4439, hsa-mir-4449, hsa-mir-4465, hsa-mir-4471, hsa-mir-4479, hsa-mir-4489, hsa-mir-4493, hsa-mir-4495, hsa-mir-4499, hsa-mir-4503, hsa-mir-4505, hsa-mir-4513, hsa-mir-4514, hsa-mir-4518,
hsa-mir-4521, hsa-mir-4522, hsa-mir-4528, hsa-mir-4530, hsa-mir-4632, hsa-mir-4633, hsa-mir-4638, hsa-mir-4640, hsa-mir-4645, hsa-mir-4648, hsa-mir-4655, hsa-mir-4658, hsa-mir-4660, hsa-mir-4663, hsa-mir-4667, hsa-mir-4669, hsa-mir-4672, hsa-mir-4674, hsa-mir-4676, hsa-mir-4678, hsa-mir-4685, hsa-mir-4691, hsa-mir-4696, hsa-mir-4699, hsa-mir-4703,
hsa-mir-4706, hsa-mir-4708, hsa-mir-4710, hsa-mir-4712, hsa-mir-4726, hsa-mir-4728, hsa-mir-4733, hsa-mir-4734, hsa-mir-4736, hsa-mir-4737, hsa-mir-4749, hsa-mir-4751, hsa-mir-4757, hsa-mir-4758, hsa-mir-4761, hsa-mir-4767, hsa-mir-4785, hsa-mir-4787, hsa-mir-4793, hsa-mir-4794, hsa-mir-4796, hsa-mir-4803, hsa-mir-483, hsa-mir-486-1, hsa-mir-487b,
hsa-mir-489, hsa-mir-494, hsa-mir-495, hsa-mir-496, hsa-mir-4999, hsa-mir-5002, hsa-mir-5004, hsa-mir-5087, hsa-mir-5092, hsa-mir-5093, hsa-mir-5186, hsa-mir-5187, hsa-mir-5188, hsa-mir-5191, hsa-mir-5194, hsa-mir-5197, hsa-mir-539, hsa-mir-543, hsa-mir-544a, hsa-mir-548ad, hsa-mir-548al, hsa-mir-548aq, hsa-mir-548bb, hsa-mir-548c, hsa-mir-548h-2,
hsa-mir-548h-5, hsa-mir-548u, hsa-mir-548v, hsa-mir-548z, hsa-mir-549a, hsa-mir-551a, hsa-mir-551b, hsa-mir-554, hsa-mir-5583-1, hsa-mir-5587, hsa-mir-5589, hsa-mir-5590, hsa-mir-562, hsa-mir-564, hsa-mir-567, hsa-mir-568, hsa-mir-5684, hsa-mir-5688, hsa-mir-5690, hsa-mir-5696, hsa-mir-5700, hsa-mir-5703, hsa-mir-5706, hsa-mir-5707, hsa-mir-576,
hsa-mir-5787, hsa-mir-580, hsa-mir-582, hsa-mir-584, hsa-mir-587, hsa-mir-595, hsa-mir-601, hsa-mir-603, hsa-mir-604, hsa-mir-606, hsa-mir-6073, hsa-mir-6076, hsa-mir-6077, hsa-mir-608, hsa-mir-6081, hsa-mir-6083, hsa-mir-6090, hsa-mir-611, hsa-mir-612, hsa-mir-6124, hsa-mir-6129, hsa-mir-613, hsa-mir-619, hsa-mir-621, hsa-mir-626,
hsa-mir-636, hsa-mir-648, hsa-mir-649, hsa-mir-6505, hsa-mir-6506, hsa-mir-6510, hsa-mir-6511a-3, hsa-mir-6511b-2, hsa-mir-6513, hsa-mir-6529, hsa-mir-653, hsa-mir-655, hsa-mir-663a, hsa-mir-665, hsa-mir-670, hsa-mir-671, hsa-mir-6716, hsa-mir-6724-1, hsa-mir-6724-2, hsa-mir-6724-3, hsa-mir-6724-4, hsa-mir-6728, hsa-mir-6730, hsa-mir-6731, hsa-mir-6732,
hsa-mir-6737, hsa-mir-6738, hsa-mir-6744, hsa-mir-6745, hsa-mir-6746, hsa-mir-675, hsa-mir-6753, hsa-mir-6754, hsa-mir-6756, hsa-mir-6773, hsa-mir-6775, hsa-mir-6777, hsa-mir-6779, hsa-mir-6785, hsa-mir-6786, hsa-mir-6794, hsa-mir-6796, hsa-mir-6799, hsa-mir-6809, hsa-mir-6810, hsa-mir-6811, hsa-mir-6814, hsa-mir-6823, hsa-mir-6828, hsa-mir-6829,
hsa-mir-6834, hsa-mir-6835, hsa-mir-6859-2, hsa-mir-6860, hsa-mir-6872, hsa-mir-6874, hsa-mir-6876, hsa-mir-6883, hsa-mir-6889, hsa-mir-7-3, hsa-mir-7107, hsa-mir-7113, hsa-mir-7150, hsa-mir-7156, hsa-mir-7161, hsa-mir-718, hsa-mir-758, hsa-mir-7702, hsa-mir-7706, hsa-mir-7844, hsa-mir-7845, hsa-mir-7846, hsa-mir-7847, hsa-mir-7850, hsa-mir-7853,
hsa-mir-7973-1, hsa-mir-7973-2, hsa-mir-7978, hsa-mir-8060, hsa-mir-8067, hsa-mir-8075, hsa-mir-8079, hsa-mir-873, hsa-mir-874, hsa-mir-876, hsa-mir-885, hsa-mir-889, hsa-mir-921, hsa-mir-92a-1, hsa-mir-92b, hsa-mir-93, hsa-mir-938, hsa-mir-9898, hsa-mir-9903, hsa-mir-9986, hsa-mir-99a

Level 2: binding at a promoter supported by high-throughput data (273):
hsa-mir-135b, hsa-mir-301b, hsa-mir-3150a, hsa-mir-3134, hsa-mir-3909, hsa-mir-641, hsa-mir-762, hsa-mir-4517, hsa-mir-6767, hsa-mir-6865, hsa-mir-4307, hsa-mir-4750, hsa-mir-30b, hsa-mir-4771-2, hsa-mir-1290, hsa-mir-937, hsa-mir-6802, hsa-mir-5091, hsa-mir-6856, hsa-mir-365a, hsa-mir-620, hsa-mir-4773-1, hsa-mir-3680-1, hsa-mir-6848, hsa-mir-578,
hsa-mir-5692b, hsa-mir-375, hsa-mir-1244-1, hsa-mir-632, hsa-mir-6816, hsa-mir-616, hsa-mir-2110, hsa-mir-4642, hsa-mir-5009, hsa-mir-4769, hsa-mir-6806, hsa-mir-6831, hsa-mir-4470, hsa-mir-6793, hsa-mir-1825, hsa-mir-125a, hsa-mir-614, hsa-mir-647, hsa-mir-5089, hsa-mir-4293, hsa-mir-6843, hsa-mir-6804, hsa-mir-1914, hsa-mir-7854, hsa-mir-4745,
hsa-mir-1288, hsa-mir-3162, hsa-mir-4646, hsa-mir-638, hsa-mir-301a, hsa-mir-586, hsa-mir-628, hsa-mir-6869, hsa-mir-6847, hsa-mir-6759, hsa-mir-3938, hsa-mir-4795, hsa-mir-3160-1, hsa-mir-627, hsa-mir-630, hsa-mir-8077, hsa-mir-1253, hsa-mir-4723, hsa-mir-21, hsa-mir-1181, hsa-mir-6866, hsa-mir-4323, hsa-mir-589, hsa-mir-1909, hsa-mir-635,
hsa-mir-4782, hsa-mir-6751, hsa-mir-1180, hsa-mir-761, hsa-mir-4644, hsa-mir-3677, hsa-mir-1303, hsa-mir-4451, hsa-mir-30e, hsa-mir-491, hsa-mir-940, hsa-mir-1227, hsa-mir-711, hsa-mir-6084, hsa-mir-3620, hsa-mir-4485, hsa-mir-7109, hsa-mir-3651, hsa-mir-4721, hsa-mir-661, hsa-mir-6850, hsa-mir-4498, hsa-mir-101-2, hsa-mir-6851, hsa-mir-1243,
hsa-mir-3165, hsa-mir-4738, hsa-mir-33a, hsa-mir-183, hsa-mir-6766, hsa-mir-6748, hsa-mir-1343, hsa-mir-2909, hsa-mir-591, hsa-mir-3115, hsa-mir-6862-1, hsa-let-7g, hsa-mir-939, hsa-mir-3662, hsa-mir-3153, hsa-mir-625, hsa-mir-2277, hsa-mir-3664, hsa-mir-324, hsa-mir-6864, hsa-mir-3650, hsa-mir-1322, hsa-mir-1292, hsa-mir-769, hsa-mir-4668,
hsa-mir-6769b, hsa-mir-4434, hsa-mir-6514, hsa-mir-548d-1, hsa-mir-3163, hsa-mir-642a, hsa-mir-4768, hsa-mir-6504, hsa-let-7i, hsa-mir-6511b-1, hsa-mir-182, hsa-mir-4515, hsa-mir-4707, hsa-mir-1913, hsa-mir-454, hsa-mir-5094, hsa-mir-4435-2, hsa-mir-199a-1, hsa-mir-6862-2, hsa-mir-6892, hsa-mir-6771, hsa-mir-590, hsa-mir-5010, hsa-mir-1249, hsa-mir-6812,
hsa-mir-6789, hsa-mir-4506, hsa-mir-3157, hsa-mir-6803, hsa-mir-29a, hsa-mir-6762, hsa-mir-3128, hsa-mir-2278, hsa-mir-640, hsa-mir-548o-2, hsa-mir-1204, hsa-mir-103a-1, hsa-mir-3942, hsa-mir-365b, hsa-mir-340, hsa-let-7e, hsa-mir-6797, hsa-mir-30c-1, hsa-mir-181a-1, hsa-mir-4458, hsa-mir-548f-5, hsa-mir-193b, hsa-mir-877, hsa-mir-155, hsa-mir-6125,
hsa-mir-6516, hsa-mir-1278, hsa-mir-99b, hsa-mir-3138, hsa-mir-6776, hsa-mir-5088, hsa-mir-4435-1, hsa-mir-3064, hsa-mir-4263, hsa-mir-100, hsa-mir-548s, hsa-mir-6844, hsa-mir-548aw, hsa-mir-4511, hsa-mir-6807, hsa-mir-3926-1, hsa-mir-4720, hsa-mir-6886, hsa-mir-3915, hsa-mir-4440, hsa-mir-4727, hsa-mir-6827, hsa-mir-6817, hsa-mir-544b, hsa-mir-4651,
hsa-mir-5591, hsa-mir-6760, hsa-mir-3611, hsa-mir-4657, hsa-mir-4634, hsa-mir-130b, hsa-mir-8086, hsa-mir-30d, hsa-mir-3130-2, hsa-mir-4799, hsa-mir-1236, hsa-mir-6877, hsa-mir-3189, hsa-mir-29b-1, hsa-mir-5001, hsa-let-7a-2, hsa-mir-3136, hsa-mir-6819, hsa-mir-6849, hsa-mir-4258, hsa-mir-943, hsa-mir-423, hsa-mir-3192, hsa-mir-4804, hsa-mir-31,
hsa-mir-6783, hsa-mir-22, hsa-mir-4748, hsa-mir-558, hsa-mir-593, hsa-mir-6875, hsa-mir-8085, hsa-mir-8082, hsa-mir-760, hsa-mir-96, hsa-mir-4523, hsa-mir-499a, hsa-mir-639, hsa-mir-5047, hsa-mir-1248, hsa-mir-583, hsa-mir-6132, hsa-mir-4441, hsa-mir-3940, hsa-mir-5006, hsa-mir-4438, hsa-mir-3133, hsa-mir-6852, hsa-mir-193a, hsa-mir-1237,
hsa-mir-4690, hsa-mir-559, hsa-mir-2467, hsa-mir-3146, hsa-mir-320a, hsa-mir-4512, hsa-mir-5702, hsa-mir-2355, hsa-mir-3177, hsa-mir-4496, hsa-mir-1539, hsa-mir-588, hsa-mir-4695, hsa-mir-548at, hsa-mir-4295, hsa-mir-4673, hsa-mir-3121, hsa-mir-6853, hsa-mir-6512, hsa-mir-181b-1, hsa-mir-6859-3, hsa-mir-4725, hsa-mir-6772
